Organism: Danio rerio
Source: Gene Ontology annotations
Aspect: molecular function
Evidence codes: IBA biological aspect of ancestor; ISS sequence or structural similarity

Genes annotated directly (5):
- hsp90ab1 (heat shock protein 90 alpha family class B member 1): enables, ISS
- nog1 (noggin 1): enables, IBA
- nog2 (noggin 2): enables, IBA
- nog3 (noggin 3): enables, IBA
- nrros (negative regulator of reactive oxygen species): enables, ISS

GO term: receptor ligand inhibitor activity
Binds to and decreases the activity of the ligand of a signaling receptor.
Identifier: GO:0141069
Synonyms: signaling receptor ligand inhibitor activity
Parent terms: is a molecular function inhibitor activity
